Organism: Homo sapiens
Source: Harmonizome dataset GO Molecular Function Annotations 2023
Set type: molecular function
Association: gene-molecular function associations from curated gene annotations
Measurement: association by literature curation

Genes (11):
BAX, BCL2, BCL2L1, CRADD, DAP, DAPL1, IRGM, MCL1, RACK1, RIPK1, TRADD

Gene list: death domain binding
Interacting selectively and non-covalently with a death domain of a protein. The death domain (DD) is a homotypic protein interaction module composed of a bundle of six alpha-helices. DD bind each other forming oligomers. Some DD-containing proteins are involved in the regulation of apoptosis and inflammation through their activation of caspases and NF-kappaB. (Gene Ontology, GO_0070513)
Link: http://amigo.geneontology.org/amigo/term/GO:0070513
